Organism: Mus musculus
Source: Mouse Genome Informatics, Mammalian Phenotype annotations of single-gene genotypes

Genes whose perturbation gives this phenotype (3):
- Pgap1 (post-GPI attachment to proteins 1): Pgap1<m1Nisw>/Pgap1<m1Nisw> PMID:23213481
- Fgfr2 (fibroblast growth factor receptor 2): Fgfr2<m1Sgg>/Fgfr2<m1Sgg> PMID:20503384
- Pign (phosphatidylinositol glycan anchor biosynthesis, class N): Pign<m1Nisw>/Pign<m1Nisw> PMID:23213481

Further genes annotated to more specific terms (47):
- Ror2 (receptor tyrosine kinase-like orphan receptor 2)
- Prdm16 (PR domain containing 16)
- Bmp7 (bone morphogenetic protein 7)
- Dph1 (diphthamide biosynthesis 1)
- Edn1 (endothelin 1)
- Zeb1 (zinc finger E-box binding homeobox 1)
- Foxi3 (forkhead box I3)
- Impa1 (inositol (myo)-1(or 4)-monophosphatase 1)
- Gas2l2 (growth arrest-specific 2 like 2)
- Fuz (fuzzy planar cell polarity protein)
- Atp11a (ATPase, class VI, type 11A)
- Morc2a (microrchidia 2A)
- Sox9 (SRY (sex determining region Y)-box 9)
- Ece1 (endothelin converting enzyme 1)
- Pitx1 (paired-like homeodomain transcription factor 1)
- Foxc1 (forkhead box C1)
- Six1 (sine oculis-related homeobox 1)
- Fgf9 (fibroblast growth factor 9)
- Otx2 (orthodenticle homeobox 2)
- Crim1 (cysteine rich transmembrane BMP regulator 1)
- Rspo2 (R-spondin 2)
- Psph (phosphoserine phosphatase)
- Fgfr3 (fibroblast growth factor receptor 3)
- Gata3 (GATA binding protein 3)
- Dlx6 (distal-less homeobox 6)
- Mmp14 (matrix metallopeptidase 14 (membrane-inserted))
- Arl6 (ADP-ribosylation factor-like 6)
- Pitx2 (paired-like homeodomain transcription factor 2)
- Pfas (phosphoribosylformylglycinamidine synthase (FGAR amidotransferase))
- Gsc (goosecoid homeobox)
- Ccn2 (cellular communication network factor 2)
- Hoxa2 (homeobox A2)
- Col11a1 (collagen, type XI, alpha 1)
- Egfr (epidermal growth factor receptor)
- Smad2 (SMAD family member 2)
- Ednra (endothelin receptor type A)
- Csgalnact1 (chondroitin sulfate N-acetylgalactosaminyltransferase 1)
- Flvcr1 (feline leukemia virus subgroup C cellular receptor 1)
- Dlx5 (distal-less homeobox 5)
- Hapln1 (hyaluronan and proteoglycan link protein 1)
- Sh3pxd2a (SH3 and PX domains 2A)
- Trps1 (transcriptional repressor GATA binding 1)
- Tmem107 (transmembrane protein 107)
- Pkd1 (polycystin 1, transient receptor potential channel interacting)
- Foxc2 (forkhead box C2)
- Memo1 (mediator of cell motility 1)
- Prrx1 (paired related homeobox 1)

Phenotype: abnormal cranial cartilage morphology
any structural anomaly of any cartilage element that is part of the cranial skeleton
Identifier: MP:0030464
Synonyms: abnormal cranium cartilage morphology
Parent terms: is a abnormal cartilage morphology; is a abnormal cranium morphology
Child terms with annotated genes: abnormal Meckel's cartilage morphology (41); abnormal cranial cartilage development (8)
